Organism: Caenorhabditis elegans
Source: Gene Ontology annotations
Aspect: molecular function
Evidence codes: IDA direct assay; IEA electronic annotation; ISS sequence or structural similarity

Genes annotated directly (2):
- smg-5 (PIN domain-containing protein): enables, ISS PMID:11137022
- crn-4 (3'-5' exonuclease crn-4): enables, IDA PMID:18981218

Genes annotated directly: enables, IEA (4):
disl-2, ire-1, xrn-2, dis-3

Further genes annotated to more specific terms (80):
alg-1, alg-2, alg-3, alg-4, alg-5, C08B6.8, C46G7.1, C46G7.2, ccf-1, ccr-4, cps-6, cpsf-3, crn-1, crn-3, csr-1, dbr-1, dcr-1, drsh-1, elac-2, endu-1, endu-2, ergo-1, eri-1, F49C12.12, hrde-1,
ints-11, K12D12.5, M02B7.2, mps-1, mrpl-44, mrpr-1, mut-7, nobh-1, nrde-3, nyn-3, panl-2, parn-1, parn-2, pde-12, pgl-1, pgl-3, pnpt-1, popl-1, ppw-1, ppw-2, prg-1, R02D3.8, rde-1, rde-8, rege-1,
rnh-1.0, rnh-1.1, rnh-1.2, rnh-1.3, rnh-2, rnst-2, rpr-1, sago-1, sago-2, T09F3.4, T09F3.5, tofu-2, tsen-2, tsen-34, tsn-1, wago-1, wago-10, wago-4, wago-5, xrn-1, Y24D9B.1, Y51H4A.13, Y53F4B.39, Y57A10A.13, Y59E9AR.2,
Y59E9AR.8, Y6B3B.9, ZK1098.3, ZK1127.5, ZK1248.15

GO term: RNA nuclease activity
Catalysis of the cleavage of phosphodiester bonds in chains of RNA.
Identifier: GO:0004540
Synonyms: ribonuclease activity
Parent terms: is a nuclease activity; is a catalytic activity, acting on RNA
Child terms with annotated genes: RNA endonuclease activity (65); RNA exonuclease activity (21); tRNA-specific ribonuclease activity (5); double-stranded RNA-specific ribonuclease activity (3)
